microRNA set: HRG
Species: Homo sapiens
Database: miEAA, miRTarBase mature

microRNAs (1):
hsa-miR-23a-3p
